# Myb domain

Organism: Saccharomyces cerevisiae
Source: YeastEnrichr library InterPro Domains 2019
Set type: genes whose proteins contain a domain or belong to a family

Genes (9):
- BAS1 (Bas1p)
- CEF1 (Cef1p)
- DOT6 (Dot6p)
- NSI1 (Nsi1p)
- RAP1 (DNA-binding transcription factor RAP1)
- REB1 (DNA-binding protein REB1)
- SNT1 (Snt1p)
- TBF1 (Tbf1p)
- TOD6 (Tod6p)
